GO term: N-acetylgalactosamine 4-sulfate 6-O-sulfotransferase activity
Species: Sus scrofa
Database: Gene Ontology annotations
Description: Catalysis of the reactions: n 3'-phosphoadenylyl sulfate + chondroitin 4'-sulfate = n adenosine 3',5'-bisphosphate + chondroitin 4',6'-bissulfate + n H+, and n 3'-phosphoadenylyl sulfate + dermatan 4'-sulfate = n adenosine 3',5'-bisphosphate + dermatan 4',6'-bissulfate + n H+.
Identifier: GO:0050659
Parent terms: is a sulfotransferase activity
Aspect: molecular function
Evidence codes: IBA biological aspect of ancestor; IEA electronic annotation

Genes annotated directly (2):
- CHST15 (carbohydrate sulfotransferase 15): enables, IEA; IBA
- CHST11 (carbohydrate sulfotransferase 11): enables, IEA
